Gene set: PMC10252036__F2
Species: Homo sapiens
Database: Harmonizome dataset PFOCR Pathway Figure Associations 2024
Description: Various mechanisms that have been reported to regulate epithelial–mesenchymal transition (EMT) in SACC patients (Pathway Figure Optical Character Recognition, )
Study: PMC10252036
Link: https://pfocr.wikipathways.org/figures/PMC10252036__F2.html
Set type: pathway
Association: protein-pathway associations extracted from figures in published literature
Measurement: association by literature curation

Genes (13):
- VIM (vimentin)
- FN1 (fibronectin 1)
- HIF1A (hypoxia inducible factor 1 subunit alpha)
- CTNNB1 (catenin beta 1)
- NFIB (nuclear factor I B)
- CDH1 (cadherin 1)
- HGF (hepatocyte growth factor)
- MTOR (mechanistic target of rapamycin kinase)
- EGF (epidermal growth factor)
- CDH2 (cadherin 2)
- MYB (MYB proto-oncogene, transcription factor)
- APC (APC regulator of Wnt signaling pathway)
- GSK3B (glycogen synthase kinase 3 beta)
